Brain_Castells09_83genes
Homo sapiens, GeneSigDB

Table 2. Functional analysis of genes with q-value lower than 0.02

Tissue: Brain
Study organism: Human
Platform: Custom cDNA Array
Source paper: PMID 19861896, Table21

Genes (74):
- ALCAM (activated leukocyte cell adhesion molecule)
- APLNR (apelin receptor)
- ARL4C (ARF like GTPase 4C)
- BGN (biglycan)
- BMPR1A (bone morphogenetic protein receptor type 1A)
- CCRL2 (C-C motif chemokine receptor like 2)
- CDH1 (cadherin 1)
- CDH10 (cadherin 10)
- CDH11 (cadherin 11)
- CDH2 (cadherin 2)
- CDH3 (cadherin 3)
- CDH5 (cadherin 5)
- CYB5A (cytochrome b5 type A)
- CYP1B1 (cytochrome P450 family 1 subfamily B member 1)
- CYP3A5 (cytochrome P450 family 3 subfamily A member 5)
- CYP4B1 (cytochrome P450 family 4 subfamily B member 1)
- CYP4Z1 (cytochrome P450 family 4 subfamily Z member 1)
- DSCAM (DS cell adhesion molecule)
- DSG2 (desmoglein 2)
- EPHA7 (EPH receptor A7)
- ERBB3 (erb-b2 receptor tyrosine kinase 3)
- FGFR4 (fibroblast growth factor receptor 4)
- FMOD (fibromodulin)
- FZD4 (frizzled class receptor 4)
- FZD7 (frizzled class receptor 7)
- GHR (growth hormone receptor)
- GPM6A (glycoprotein M6A)
- GPR153 (G protein-coupled receptor 153)
- GPR17 (G protein-coupled receptor 17)
- GPR4 (G protein-coupled receptor 4)
- IFNGR1 (interferon gamma receptor 1)
- INSR (insulin receptor)
- JAM2 (junctional adhesion molecule 2)
- JAM3 (junctional adhesion molecule 3)
- LEPR (leptin receptor)
- LPAR6 (lysophosphatidic acid receptor 6)
- MOK (MOK protein kinase)
- MRGPRF (MAS related GPR family member F)
- NCAM2 (neural cell adhesion molecule 2)
- NEK6 (NIMA related kinase 6)
- OGN (osteoglycin)
- OMD (osteomodulin)
- PCDH1 (protocadherin 1)
- PCDH17 (protocadherin 17)
- PCDH9 (protocadherin 9)
- PDGFRA (platelet derived growth factor receptor alpha)
- PLK1 (polo like kinase 1)
- PRELP (proline and arginine rich end leucine rich repeat protein)
- PRKACB (protein kinase cAMP-activated catalytic subunit beta)
- PRKCD (protein kinase C delta)
- PRKCH (protein kinase C eta)
- PRKD1 (protein kinase D1)
- PRKD3 (protein kinase D3)
- RAB31 (RAB31, member RAS oncogene family)
- RAB33A (RAB33A, member RAS oncogene family)
- RAB9A (RAB9A, member RAS oncogene family)
- RALB (RAS like proto-oncogene B)
- RAMP1 (receptor activity modifying protein 1)
- RASD1 (ras related dexamethasone induced 1)
- RIPK1 (receptor interacting serine/threonine kinase 1)
- RND2 (Rho family GTPase 2)
- RRAS2 (RAS related 2)
- RYK (receptor like tyrosine kinase)
- SDC2 (syndecan 2)
- TEK (TEK receptor tyrosine kinase)
- TSPAN13 (tetraspanin 13)
- TSPAN4 (tetraspanin 4)
- TUBA3D (tubulin alpha 3d)
- TUBA4A (tubulin alpha 4a)
- TUBA8 (tubulin alpha 8)
- TUBB (tubulin beta class I)
- TUBB3 (tubulin beta 3 class III)
- TUBB4B (tubulin beta 4B class IVb)
- TYRO3 (TYRO3 protein tyrosine kinase)
